Organism: Homo sapiens
Source: Enrichr library GO Biological Process 2026
Set type: genes annotated to a Gene Ontology biological process
Resource: http://www.geneontology.org/

Genes (23):
APPL1, C1QL1, C1QL2, C1QL3, C1QL4, C1QTNF3, CBLN1, CBLN2, CBLN3, CBLN4, CD177, CLDN1, CLDN3, CSF1R, DCTN1, F2R, F2RL1, KIRREL1, MYADM, NLGN2, PARD6A, PRTN3, SDF4

Gene set: Cell Junction Maintenance (GO:0034331)
